Regulatory factor X family (RFX)
Homo sapiens, HGNC gene groups

References: PMID:18673564, PMID:29510665.

Identifier: HGNC group 1153

Members (8):
- RFX3 (regulatory factor X3)
- RFX2 (regulatory factor X2)
- RFX8 (regulatory factor X8)
- RFX6 (regulatory factor X6)
- RFX5 (regulatory factor X5)
- RFX1 (regulatory factor X1)
- RFX4 (regulatory factor X4)
- RFX7 (regulatory factor X7)
